Signature: Lung_not_cancer_Bhattacharya09_84genes_
Species: Homo sapiens
Database: GeneSigDB
Description: SuppTable 5c. Correlation analysis between gene expression and FEV1 percent 
predicted in COPD all subjects.
Tissue: Lung not cancer
Study organism: Human
Platform: affy_U133Plus2
Source paper: PMID 18849563, SuppTable5c1

Genes (77):
AC003029.1, RP11-785H5.1, PYROXD1, SOX4, FEV1PercentPredictedinCOPDAllSubjects, ELP1, GOLGA8B, PYHIN1, CHRNB3, KLHDC10, CR1, ZNF23, RBBP6, RCBTB1, KANK3, EI24, ATXN3, LMAN1L, NT5C1B-RDH14, SEPHS1, UBTF, PPP1R3C, QKI, RUNX1T1, HMGN3,
AUNIP, APBB2, SPAM1, LUC7L3, ADAMDEC1, MCUR1, LGALS8, COL10A1, DLC1, TNFSF18, ABHD6, WBP4, KIT, ANKRD6, MTARC2, H2AJ, ARHGEF12, SLC12A3, MS4A1, LRP5, ZNF204P, HPGD, NSMCE4A, BUB1, MYT1,
GPR52, ZNF248, MIR568, GTF2H2C, PPP3CC, PGA5, HHEX, SH3GL3, ZNF177, SLC2A3, LARP7, ADCYAP1, ZNF302, IFT20, MECP2, ZNF44, IGHG1, NAA35, IL24, KLHL22, AMIGO2, RHOT1, LTBP4, PTCH1, PNISR,
APOBEC1, KPNA1
